# DNA replication

Organism: Homo sapiens
Source: Human Protein Atlas

Genes (93):
AGER, BLM, CDC45, CDC6, CDT1, CHAF1A, CHAF1B, CHTF18, CHTF8, CINP, DBF4, DDX11, DHX9, DNA2, DSCC1, DTD1, DTL, FAM111A, FEN1, GINS1, GINS2, GINS3, GINS4, GMNC, GRWD1,
KAT7, KIN, LIG1, LIG3, LRWD1, MCM10, MCM2, MCM3, MCM4, MCM5, MCM6, MCM7, MCM8, MCMBP, NASP, NFIA, NFIB, NFIC, NFIX, ORC1, ORC2, ORC3, ORC4, ORC5, ORC6,
PCNA, POLA1, POLA2, POLB, POLD1, POLD2, POLD3, POLD4, POLE, POLE2, POLG, POLG2, POLH, POLI, POLK, POLL, POLN, PRIM1, PRIM2, RBBP4, RBBP6, RBBP7, RBMS1, RECQL5, REV3L,
RFC1, RFC2, RFC3, RFC4, RFC5, RMI1, RMI2, RPA1, RPA2, RPA3, SAMHD1, SDE2, SSBP1, SSRP1, STRA8, SUPT16H, TWNK, WRNIP1
